X-linked intellectual disability, Siderius type ORPHA:85287
Homo sapiens, Enrichr library Orphanet Augmented 2021

Set type: genes associated with a disease
Resource: http://www.orphadata.org/

Genes (101):
- ACIN1 (apoptotic chromatin condensation inducer 1)
- ADAR (adenosine deaminase RNA specific)
- AMBRA1 (autophagy and beclin 1 regulator 1)
- ANKHD1 (ankyrin repeat and KH domain containing 1)
- ATXN2L (ataxin 2 like)
- BAZ2A (bromodomain adjacent to zinc finger domain 2A)
- BCOR (BCL6 corepressor)
- BRD1 (bromodomain containing 1)
- BRD2 (bromodomain containing 2)
- BRPF3 (bromodomain and PHD finger containing 3)
- CABIN1 (calcineurin binding protein 1)
- CASC3 (CASC3 exon junction complex subunit)
- CDK12 (cyclin dependent kinase 12)
- CHD8 (chromodomain helicase DNA binding protein 8)
- CLASRP (CLK4 associating serine/arginine rich protein)
- CLK2 (CDC like kinase 2)
- CMTR1 (cap methyltransferase 1)
- CNNM3 (cyclin and CBS domain divalent metal cation transport mediator 3)
- CNOT1 (CCR4-NOT transcription complex subunit 1)
- CNOT3 (CCR4-NOT transcription complex subunit 3)
- CPSF7 (cleavage and polyadenylation specific factor 7)
- CRAMP1 (cramped chromatin regulator 1)
- DCAF1 (DDB1 and CUL4 associated factor 1)
- DDX39B (DExD-box helicase 39B)
- DENND4B (DENN domain containing 4B)
- DIDO1 (death inducer-obliterator 1)
- EP400 (E1A binding protein p400)
- EPB41 (erythrocyte membrane protein band 4.1)
- GATAD2B (GATA zinc finger domain containing 2B)
- GGA3 (golgi associated, gamma adaptin ear containing, ARF binding protein 3)
- HCFC1 (host cell factor C1)
- HUWE1 (HECT, UBA and WWE domain containing E3 ubiquitin protein ligase 1)
- KANSL1 (KAT8 regulatory NSL complex subunit 1)
- KDM2A (lysine demethylase 2A)
- KDM2B (lysine demethylase 2B)
- KDM5C (lysine demethylase 5C)
- KMT2B (lysine methyltransferase 2B)
- KMT2D (lysine methyltransferase 2D)
- LENG8 (leukocyte receptor cluster member 8)
- MAML1 (mastermind like transcriptional coactivator 1)
- MCM3AP (minichromosome maintenance complex component 3 associated protein)
- MDC1 (mediator of DNA damage checkpoint 1)
- MED12 (mediator complex subunit 12)
- NFRKB (nuclear factor related to kappaB binding protein)
- NFYA (nuclear transcription factor Y subunit alpha)
- NUP153 (nucleoporin 153)
- NUP210 (nucleoporin 210)
- NUP214 (nucleoporin 214)
- NUP98 (nucleoporin 98 and 96 precursor)
- OGT (O-linked N-acetylglucosamine (GlcNAc) transferase)
- PAN2 (poly(A) specific ribonuclease subunit PAN2)
- PATL1 (PAT1 homolog 1, processing body mRNA decay factor)
- PHF12 (PHD finger protein 12)
- PHF8 (PHD finger protein 8)
- PHKA2 (phosphorylase kinase regulatory subunit alpha 2)
- PLAGL2 (PLAG1 like zinc finger 2)
- POGZ (pogo transposable element derived with ZNF domain)
- POLR2A (RNA polymerase II subunit A)
- POM121 (POM121 transmembrane nucleoporin)
- POM121C (POM121 transmembrane nucleoporin C)
- PPIL2 (peptidylprolyl isomerase like 2)
- PRPF8 (pre-mRNA processing factor 8)
- PRRC2A (proline rich coiled-coil 2A)
- QRICH1 (glutamine rich 1)
- RANBP10 (RAN binding protein 10)
- RBM33 (RNA binding motif protein 33)
- RPRD2 (regulation of nuclear pre-mRNA domain containing 2)
- SAP130 (Sin3A associated protein 130)
- SCAF4 (SR-related CTD associated factor 4)
- SEC16A (SEC16 homolog A, endoplasmic reticulum export factor)
- SEC24C (SEC24 homolog C, COPII component)
- SETD1A (SET domain containing 1A, histone lysine methyltransferase)
- SETD1B (SET domain containing 1B, histone lysine methyltransferase)
- SETDB1 (SET domain bifurcated histone lysine methyltransferase 1)
- SF1 (splicing factor 1)
- SIN3A (SIN3 transcription regulator family member A)
- SMCR8 (SMCR8-C9orf72 complex subunit)
- SMG7 (SMG7 nonsense mediated mRNA decay factor)
- SNRNP200 (small nuclear ribonucleoprotein U5 subunit 200)
- SON (SON DNA and RNA binding protein)
- SPEN (spen family transcriptional repressor)
- SRCAP (Snf2 related CREBBP activator protein)
- SRRM2 (serine/arginine repetitive matrix 2)
- SUPT6H (SPT6 homolog, histone chaperone and transcription elongation factor)
- TAF1 (TATA-box binding protein associated factor 1)
- TAF4 (TATA-box binding protein associated factor 4)
- TCF20 (transcription factor 20)
- TET3 (tet methylcytosine dioxygenase 3)
- TRRAP (transformation/transcription domain associated protein)
- UBAP2L (ubiquitin associated protein 2 like)
- USP19 (ubiquitin specific peptidase 19)
- XPO6 (exportin 6)
- ZBTB39 (zinc finger and BTB domain containing 39)
- ZBTB40 (zinc finger and BTB domain containing 40)
- ZBTB5 (zinc finger and BTB domain containing 5)
- ZNF142 (zinc finger protein 142)
- ZNF318 (zinc finger protein 318)
- ZNF384 (zinc finger protein 384)
- ZNF592 (zinc finger protein 592)
- ZNF740 (zinc finger protein 740)
- ZXDC (ZXD family zinc finger C)
